Organism: Homo sapiens
Source: Harmonizome dataset HMDB Metabolites of Enzymes
Set type: metabolite
Association: protein-metabolite associations by manual literature curation
Measurement: association by literature curation

Genes (34):
PNPLA4, CPT2, MOGAT2, LIPE, APOA4, CD36, MGLL, APOA5, CPT1A, PLB1, DGAT2, PNPLA3, PNLIPRP1, APOE, LIPA, LIPG, APOB, MOGAT1, LIPF, CES1, DGAT1, LPL, SLC27A1, CPT1B, APOA1,
APOC3, MTTP, CEL, MOGAT3, PNLIP, P4HB, LIPC, CETP, PNLIPRP2

Set: TG(20:2n6/22:2(13Z,16Z)/20:2n6)
Link: http://www.hmdb.ca/metabolites/HMDB53524
